rectum
Homo sapiens, TISSUES (Jensen lab), knowledge channel; confidence from 1 to 5

The terminal part of the intestine from the sigmoid flexure to the anus.

Identifier: BTO:0001158
Parent terms: part of large intestine; part of colorectum
Aspect: BrendaTissueOBO

Genes annotated directly: confidence 4, UniProtKB-RC (10):
- CASZ1 (castor zinc finger 1)
- CDK5RAP3 (CDK5 regulatory subunit associated protein 3)
- GGT6 (gamma-glutamyltransferase 6)
- HAUS7 (HAUS augmin like complex subunit 7)
- LGALS12 (galectin 12)
- NEUROG3 (neurogenin 3)
- OSBPL2 (oxysterol binding protein like 2)
- SDCBP (syndecan binding protein)
- SPIB (Spi-B transcription factor)
- ZG16 (zymogen granule protein 16)
